benzodiazepine receptor binding
Canis lupus familiaris, Gene Ontology annotations

Binding to a peripheral benzodiazepine receptor (PBR).

Identifier: GO:0030156
Parent terms: is a signaling receptor binding
Aspect: molecular function
Evidence codes: IBA biological aspect of ancestor; IEA electronic annotation

Genes annotated directly (2):
- LOC486445 (RIMS-binding protein 3A-like): enables, IBA; IEA
- TSPOAP1 (TSPO associated protein 1): enables, IBA; IEA
